Set: glomerular epithelial cell development
Species: Homo sapiens
Database: Harmonizome dataset GO Biological Process Annotations 2023
Description: The process whose specific outcome is the progression of a glomerular epithelial cell over time, from its formation to the mature structure. Glomerular epithelial cells are specialized epithelial cells that form part of the glomerulus; there are two types, glomerular parietal epithelial cells and glomerular visceral epithelial cells. (Gene Ontology, GO_0072310)
Link: http://amigo.geneontology.org/amigo/term/GO_0072310
Set type: biological process
Association: gene-biological process associations from curated gene annotations
Measurement: association by literature curation

Genes (7):
MAGI2, JAG1, MYO1E, NPHS1, IQGAP1, FOXJ1, PODXL
